# Breast - Mammary Tissue Male 60-69

Organism: Homo sapiens
Source: Enrichr library GTEx Tissues V8 2023
Set type: genes expressed above or below average in a tissue or tissue sample
Resource: https://gtexportal.org/home/

Up-regulated or higher (74):
NLRP8, ACKR1, SOCS2, SEMA3G, MEOX1, CD300LG, ADGRL4, ADCY4, ANKRD30A, GNG11, AVPR2, SCGB2A2, XBP1, SELP, ARHGAP40, HCAR1, ANGPT4, NOSTRIN, GLRA3, TFAP2B, MYB, TRPS1, ARHGAP29, FAM124B, FABP4,
GPR146, SPAAR, VTCN1, ZNF689, S1PR1, SGK3, SEC14L2, RAPGEF3, NLRP13, DLL4, RAB6C, FGF10, ST8SIA6, CDH5, INPP4B, RBP7, EGFL7, CST9, HSPA12B, STC2, ECSCR, CD36, GSC, MMRN2, PAPPA2,
DHRS2, INHBB, USHBP1, ADAMTS3, ELOVL5, TBC1D9, TNN, CLDN5, KIF12, TTC6, EMCN, NPY2R, ARHGEF15, TMEM26, CYYR1, KLHDC7A, BTNL9, ROBO4, NOTCH4, TACR1, IRX5, MYCT1, PI15, GPIHBP1
